Transcription factor: ELF4 (E74 like ETS transcription factor 4)
Species: Homo sapiens
Database: DoRothEA, low-confidence levels D and E
Confidence scale: A (highest, curated) to E (lowest, predicted from motifs or co-expression)

Confidence E, negative mode of regulation (2):
MMP9 TP53

Confidence E, positive mode of regulation (995):
MRPL46, KCTD5, MON2, SERPINB1, SEMA7A, RRBP1, TAF1A, NIPSNAP2, CYTH1, DCAF7, ARPC1B, TRAFD1, DAB2, HEG1, IFTAP, TNFRSF10D, CPSF7, TMEM186, PLXND1, NAA40, ANXA5, ZFP62, EMP1, SLC2A6, SLC2A4,
MSN, PDE12, XKR6, COTL1, WDR46, SUPT16H, TUBB6, SLC6A6, PLCB3, HRH1, DNMT1, CRB3, PPIL2, SCOC, RREB1, UPP1, STAT6, NPRL2, CDC42EP1, MYO9B, ANXA1, TMBIM1, ELP3, AKAP10, IL10RB,
PYCARD, TNFRSF10A, ZBED1, CXCL16, PXN, METTL6, ERG, TLE3, NOTCH3, BAZ1A, BCKDHB, WDR1, OTUB1, IRF4, ZNF480, ACOT9, ILF3, TBK1, SLC25A23, PCDH1, ATP5F1A, ECHS1, S100A16, ABR, GPR68,
TCIRG1, VASP, RPL31, TRAPPC1, GAB3, LILRA6, EFNB1, B3GNT5, SMAGP, CLIC1, SIRPA, PPARG, PDIA4, APH1A, AAMP, MICAL2, SLC35A2, RPS6KA1, ARHGAP17, HMOX1, CISH, RAP2B, FSD2, SHISA5, MEIS2,
ACVRL1, PLEKHG1, SART1, ANAPC13, HDAC7, CYBA, CFAP298, HPS1, MAP3K14, ADA, PWP2, CASTOR1, LGALS9, KDF1, PLEKHG2, SHC1, TRIM11, ZNF277, CRYBG1, ATP11C, LYN, ZNF528, PHKG2, CSTF1, TMEM256-PLSCR3,
GTF2F2, ARHGAP1, PML, RAVER1, ARPC5, TRIB3, C3, TET3, ST3GAL5, KLHL32, ANXA11, TMEM41B, PLD2, MTA2, ANKS1A, LCMT2, CYBC1, MMP2, IFNAR2, CARD10, TMEM33, STIL, NPC2, NCKAP1L, SRC,
APEX2, TXN2, ERFE, RFLNA, EMILIN2, PRMT2IP, POLD4, ANAPC16, FRG1, TNFAIP2, TEP1, ANKRD49, FMN1, DENND1C, TCEAL1, TRPV2, JOSD2, CALHM2, SLC25A1, SDCBP2, OSTF1, TCP1, RIN1, DCHS1, DNAJC2,
JAK3, SERPINH1, CEMIP2, AP1M1, GFPT2, EDEM3, ENTPD7, PITPNM1, GCSH, FOSL2, EHD4, DORIP1, USP36, SNX20, MALL, MRM1, SLC9B2, PSMF1, PDLIM1, UBE2V2, NUAK2, AIG1, ASPHD2, SF3A1, RIPOR1,
LIMK2, DUSP7, PSMB8, EML3, MRTFA, KCNK15, F2RL1, RAB2A, CTHRC1, BATF, PBX4, ZNF525, NBEAL2, CRIPT, CFAP57, SPATA2, APPL2, MCM6, AGL, PPP1R18, PLAAT1, STAT5A, NOL4L, TMEM250, PTBP3,
EIF4E2, SLC10A7, LILRB1, FOXL1, PCBP1, TPBG, IKZF1, CCDC61, LCP2, PEBP1, KICS2, PROCR, POR, HLA-DRA, ASCC2, SLC39A9, NLRP1, VAV1, TTF1, LIMK1, UFC1, H3-3B, TAF1, ICAM1, CASP8,
DOCK2, JKAMP, PIM3, TMEM217, FAM219A, ARHGDIB, TNFRSF10C, MLKL, EIF2AK1, FIBP, DNAJB14, PPP1R3C, RNF6, ABHD17C, NDUFA8, TRIM38, TLNRD1, PTK2B, INO80, IRAK3, DOC2B, PECAM1, RASGRP4, TRIM25, INPP5D,
BCL10, PIK3C2B, STING1, CARHSP1, RNF121, FAM32A, FA2H, ZSCAN21, GTF2A2, ARPC1A, SPI1, RTP2, ZNFX1, JMJD8, NCEH1, FLII, LAPTM5, CLIP2, KTI12, ITGB3, KLF7, ADGRE2, RMDN2, LACTB, TMEM154,
SNAI1, KAT5, GCH1, FGD5, UBLCP1, CFAP68, MVP, NCBP2, HLA-B, PPP6R1, ARID3B, KCNN4, RHOF, CASP7, WDR83, VPS37C, ITGB4, ADAM15, LUZP6, PTAFR, SHKBP1, PHRF1, PLK3, NSFL1C, RHOT2,
VPS13B, TRIOBP, PFDN6, PNP, SPRING1, TAL1, BCAT2, BLOC1S6, CLSTN3, ERN1, MFHAS1, GLRX, ZNF813, RAPGEF1, LNP1, RPH3AL, TNFRSF1A, SUB1, DOK4, CERS2, RRP12, PIGO, SLC35F2, SLC12A7, CASP2,
S100A3, GMIP, IRF1, RASA3, ZBTB24, ATPAF1, PTPN1, NRP2, CMTM7, WDFY2, TFIP11, RAB33A, BMAL2, FSCN1, SCARF1, NOTCH1, HELZ2, ABI3, ZNF665, COQ3, DDIT3, HSPBP1, ACAT1, NOL12, VASN,
BASP1, IFITM3, OSCAR, CUTC, ACVR1B, S1PR2, SLC25A17, SERPING1, TMSB10, CWC25, EZH2, CHCHD2, CCDC73, RAB27A, CHMP4B, CYB561D2, ETV7, PPP1R9B, TECPR1, LEPROTL1, MYO18A, PLEKHA7, SBNO2, ADCY3, P4HA3,
ARFIP1, THAP5, TSPAN14, FMNL1, VAV2, SASH3, MTHFD1L, SLFN5, MDM2, MRPL18, ANKIB1, ZNF765, DBR1, HEATR6, HAUS8, CCT2, AREL1, TTPAL, RTF2, ARHGAP12, SLC16A3, ATG4C, TPM4, TIGD4, QNG1,
RPS14, MAP4K4, PLK2, EIF2AK3, ZBED8L, PTPN6, WWP2, FXYD5, PPP2R2C, ARHGAP27, CLN3, COASY, HNRNPK, CD99L2, ZNF808, MSC, PNISR, UMAD1, ZNF766, PROB1, ZNF611, RIPOR2, LHFPL2, L3HYPDH, MAPKAPK2,
BOD1L1, CASP12, SEL1L3, DPH2, MSR1, VPS18, P2RY6, ARF6, FTHL17, IFITM1, SIPA1L2, RNF19B, ZNF385A, KLHL18, ANPEP, CD93, DOCK6, CABP4, ITPR3, DOT1L, PAK1, CMTM3, GNL1, TTYH3, DOCK4,
GATAD2A, SEC24C, MON1B, KSR1, LZTS1, TMEM243, SLC7A1, MAP3K7, ZNF83, PIGC, ERP44, DGKA, PHF11, PIK3CD, NKIRAS2, ARHGAP23, DOK1, MAPT, WDR83OS, CSNK1G3, SH3BP1, CASP1, GMFG, ERH, ZBTB41,
KCNK6, GNPAT, GIMAP6, MAP1A, TMEM234, MCUB, ITGB6, LRRC43, MICAL1, NRAS, PSEN1, CPEB4, GAR1, HARS2, ZNF180, EMP3, NCF2, XPNPEP1, RIN3, DENND5A, PLEKHB2, B4GALT1, ZNF169, APOL1, PPP1R21,
ADCY7, MANBAL, SFXN3, LMNA, ZNF534, DNAI1, BAK1, HCK, ATP8B2, CTNND1, NPC1, DCAF12, ZNF160, ISG20, METRNL, LUZP1, PLEKHN1, BCL3, PAPSS2, RARA, DHX37, TRIM8, PXDN, TRPM6, NADK,
POFUT4, STMP1, FLT4, RAB20, LTBR, ICAM5, SLC8B1, ADAM17, ITGB2, PLEKHM2, SPN, SZT2, GPATCH8, MDH2, CYB5R4, SPEN, FBLIM1, MAP3K3, VPS51, TRAF4, PSCA, MRE11, USP11, ARHGDIA, HNRNPA0,
PLAUR, TYROBP, SH3BGRL3, ITGA5, CD58, TOR4A, CDC42EP5, GTPBP2, TES, ARPC2, MCTP1, ERI1, EIF3CL, CSNK1G1, PRDX3, SH3TC1, CXCL8, ABL2, CYTH4, TICAM1, TAP1, C19orf84, RBMS1, DNAJB9, RAB5C,
TECR, SAMD4B, GTPBP4, GMPR2, PNPLA4, IGF2BP2, MAN2B2, CELF2, KLF16, NLRC5, PKN3, MMP14, RBM34, STK10, TFG, PAH, DRAM1, TAGLN2, ARHGEF15, MYO1G, ANKMY1, DDX50, JRK, ZSWIM9, S100A11,
F11R, UBN1, PCNX3, ERGIC3, GPRC5A, HIBADH, STXBP2, CNTROB, CDK13, ELFN1, RAB35, SH3BP2, GTF2F1, CHST11, ARF3, PPIB, B2M, CRB1, HNRNPD, WWOX, CNDP2, ELK3, ELMOD2, CNOT12, LAIR1,
SPHK1, MTIF3, ETS2, MAPK3, TRAM2, LPAR5, CASP3, PLP2, SGSH, PRRX2, FSAF1, EFHD2, BIN3, COG3, PRR23C, SLC9A1, GCSAM, RHBDD2, LPCAT4, PSMD14, TPD52L3, IKBKE, DDOST, PLPP2, POLR2F,
IL1R1, PXDC1, MNT, TGFB1, SRSF9, SLC20A1, AURKA, ADAM8, SH3GL1, RPF1, IST1, SWAP70, PAAF1, RIPK3, MMUT, UNC5B, GLYCTK, ADGRE5, LRRC32, SLC25A46, PRKX, YTHDF1, MED8, CRABP1, SELENOS,
C1orf146, ZNF845, PTAR1, RGS19, ZNF175, SLC25A14, ZBTB37, PMM2, GPD2, SLC50A1, ZDHHC5, ADAMTS2, TBC1D25, SH3PXD2B, ACTN1, KIRREL1, TFR2, FLI1, CYP1B1, NDST2, PIGF, UBAP2L, IL6R, ARB2A, GIMAP8,
CAPG, EXOSC4, MYO1E, UNC5D, ZNF267, PLEK, UCK1, CORO2A, CIAO1, SLCO3A1, GRWD1, KDM2A, IL15RA, SUCLG1, MIEF1, NUDT2, CD44, TYMP, ZMYND12, KRIT1, IL4R, CRYAB, CDK17, TBC1D2, RAB11FIP2,
EIF3I, CSF1, UNC93B1, ZNF469, VSIR, EAF1, DIAPH1, GPSM3, TNFRSF1B, EBNA1BP2, RAB31, CASP4, MOCOS, SPNS2, CHST2, INVS, TP53I11, ZNF18, INF2, KNOP1, TGFBI, DNAJC14, NECTIN2, FERMT3, ANXA2,
LRRFIP1, SLC1A5, LYSMD4, KIF21B, ROMO1, KRAS, DHX8, NCF4, TPM3, SH2B3, NIBAN2, ZNF384, PATL1, HBD, NEDD8, CCR7, CPNE5, GSTP1, KANK1, SMAD3, GLI4, ACTN4, PSMB1, IRF8, MIDN,
RPS5, IFI16, MAP3K8, ATP7A, CFAP45, SDHAF2, NBL1, SEMA6B, SLU7, MEIS3, TLCD3A, LASP1, SPAM1, MYL12B, RAP1B, ABRACL, GTF3A, JOSD1, SEC31A, TTC23L, RUNX3, APOL2, FKBP11, RELT, MICB,
MEX3D, PTBP1, ZNF600, RAD51D, PAFAH1B2, RAB43, SCAMP2, STX11, ZFP92, ZNF70, SEMA3F, TCF3, GRIN2D, NFKB1, FAM78A, MEIS1, HLA-A, PIGP, TMEM255B, MSL3, COLGALT1, TMEM127, TTC14, ARPC3, PHYH,
BEX3, CLINT1, EFNB2, CSF2RB, SLC37A1, EPHA2, DPP8, UBR4, TIGD1, DPP9, TIMP1, ELOVL1, MYADM, SPG21, SH2D3C, GCNT1, ASPSCR1, ERF, ZNF578, TOMM40, IDNK, CEP170B, ZNF598, ETV6, PHLDA2,
LIMD2, DOK2, PRDX5, SUDS3, SSH1, VDR, HLA-E, CTTNBP2NL, SULF2, SMOX, ORAI2, FUT4, LY75, IL17RA, PLEC, NUP93, ACTG1, RHBDF2, TMC6, RAB11FIP5, RHOG, CXorf65, SETD4, CMIP, EIF2A,
NFKBIE, HMGA1, PSD4, SUSD6, COA4, TAP2, COL6A3, NSMCE1, VPS53, DNM2, ADAM33, CORO1C, ZNF710, TOMM70, TJP2, MFNG, MILR1, SERPINB8, ZFAND3, LRRK1, TNFRSF10B, GNAI2, PLEKHO2, CCRL2, IFITM2,
CENPQ, TADA3, RGS10, ZNF264, ANKRD42, RAB8A, IGF1R, MARK2, RAB32, IL18BP, OASL, CAPZA1, IMPDH1, ARHGEF2, AK3, FDX2, KCNK1, CDC42SE1, EIF3C, HCLS1, FRMD8, CDCA4, BAHD1, FGR, SYNRG,
NECAP2, TMSB4X, TBX22, AATF, HPF1, MTX3, ETFRF1, PRKCD, MYD88, ZYX, TRIM47, PTPRE, PIK3R5, FAM89A, MTHFR, NDUFC1, LYPLA2, CTSS, LPCAT1, PPP4C, CGAS, EFTUD2, LGALS3, MPZL1, DECR2,
GNA15, ARHGAP30, SREBF1, VAMP8, PSMC6, CD74, NUP50, PHETA2, SH3RF3, TTC7A, GALNT6, BACE2, OSBPL3, RELA, ZNF785, LMO2, RHOC, KLHL2, PRKD2, CLCF1
